GO term: ciliary membrane
Species: Xenopus laevis
Database: Gene Ontology annotations
Description: The portion of the plasma membrane surrounding a cilium.
Identifier: GO:0060170
Synonyms: cilial membrane; cilium membrane
Parent terms: is a cell projection membrane; is a bounding membrane of organelle; part of cilium
Child terms with annotated genes: non-motile cilium membrane (2)
Aspect: cellular component
Evidence codes: IEA electronic annotation; ISS sequence or structural similarity

Genes annotated directly (4):
- scnn1a.L (sodium channel, non voltage gated 1 alpha subunit L homeolog): located in, ISS
- septin2.S (septin 2 S homeolog): located in, ISS; IEA
- septin2.L (septin 2 L homeolog): located in, ISS; IEA
- efcab7.L (EF-hand calcium binding domain 7 L homeolog): located in, ISS; IEA

Genes annotated directly: located in, IEA (20):
tmem17l.S, pkd2l1.S, drd1c.S, snap29.L, pkd2l1.L, ehd1.S, septin5.L, txndc15.L, drd1.L, bbs9.L, drd1.S, ehd1.L, tmem231.S, bbs5.L, septin5.S, snap29.S, bbs1.L, arl6.L, bbs2.S, bbs4.S

Further genes annotated to more specific terms (2):
smo.L, smo.S
